Organism: Homo sapiens
Source: Harmonizome dataset GO Biological Process Annotations 2015
Set type: biological process

Genes (362):
AGAP3, AMFR, ANAPC1, ANAPC10, ANAPC11, ANAPC2, ANAPC4, ANAPC5, ANAPC7, APC, ARIH1, ARRB1, ARRB2, ATXN3, ATXN3L, AURKA, AURKB, BAG6, BAP1, BFAR, BIRC2, BMAL1, BTRC, BUB1B, BUB3,
CACUL1, CCNB1, CCNF, CDC16, CDC20, CDC23, CDC26, CDC27, CDC34, CDK1, CDK2, CHFR, CIT, CLOCK, COPS3, CRBN, CUL1, CUL2, CUL3, CUL4A, CUL4B, CUL5, CUL7, CUL9, CYLD,
DDB1, DDIT3, DERL1, DERL2, DERL3, DNAJB9, DNAJC10, DTL, ECPAS, ECRG4, EDEM1, EDEM3, ELOC, ERCC8, ERLIN1, ERLIN2, FAF1, FBXL12, FBXL15, FBXL19, FBXL2, FBXL3, FBXL4, FBXL5, FBXL7,
FBXO11, FBXO2, FBXO21, FBXO22, FBXO31, FBXO4, FBXO45, FBXO5, FBXO6, FBXO7, FBXO8, FBXO9, FBXW11, FBXW4, FBXW5, FBXW7, FBXW9, FOXRED2, FZR1, GSK3A, HDAC6, HECTD3, HERPUD1, HSP90B1, HSPA5,
ITCH, JKAMP, KAT5, KCTD10, KCTD13, KIF14, KLHL20, KLHL42, MAD2L1, MAN1B1, MTA1, MVB12A, MVB12B, NDFIP1, NEDD4, NEDD4L, NEDD8, NEK2, NFE2L2, NHLRC1, NPLOC4, NSFL1C, NUB1, OS9, PCBP2,
PCNP, PINK1, PLK1, PML, PPP2CB, PPP2R5C, PRKN, PSMA1, PSMA2, PSMA3, PSMA4, PSMA5, PSMA6, PSMA7, PSMA8, PSMB1, PSMB10, PSMB11, PSMB2, PSMB3, PSMB4, PSMB5, PSMB6, PSMB7, PSMB8,
PSMB9, PSMC1, PSMC2, PSMC3, PSMC4, PSMC5, PSMC6, PSMD1, PSMD10, PSMD11, PSMD12, PSMD13, PSMD14, PSMD2, PSMD3, PSMD4, PSMD5, PSMD6, PSMD7, PSMD8, PSMD9, PSME1, PSME2, PSME3, PSME4,
PSMF1, PTPN23, PTTG1, RAD23A, RAD23B, RBCK1, RBX1, RFFL, RHBDD1, RLIM, RNF103, RNF111, RNF115, RNF121, RNF126, RNF168, RNF175, RNF187, RNF20, RNF216, RNF34, RNF4, RNF40, RNF5, RNF6,
RNF8, RPS27A, SDF2L1, SEC61B, SEL1L, SELENOS, SIAH1, SIAH2, SIAH3, SIRT1, SIRT2, SKP1, SKP2, SMURF1, SMURF2, SPOP, SPOPL, SQSTM1, STT3B, STUB1, SYVN1, TBL1X, TBL1XR1, TGFB1I1, TMEM67,
TNFAIP1, TOM1L1, TOPORS, TOR1A, TRIM13, TRIM38, TRIM63, TRIM9, TRPC4AP, TSG101, TTC3, UBA52, UBA6, UBAP1, UBB, UBC, UBD, UBE2A, UBE2B, UBE2C, UBE2D1, UBE2D2, UBE2D3, UBE2E1, UBE2G1,
UBE2G2, UBE2H, UBE2I, UBE2J1, UBE2J2, UBE2K, UBE2L3, UBE2N, UBE2R2, UBE2S, UBE2U, UBE2W, UBE3A, UBE4A, UBE4B, UBR1, UBR2, UBR3, UBR5, UBXN1, UBXN11, UBXN2A, UBXN2B, UBXN8, UCHL1,
UCHL3, UCHL5, UFD1, UHRF2, USP1, USP10, USP11, USP12, USP13, USP14, USP15, USP16, USP17L1, USP17L10, USP17L11, USP17L12, USP17L13, USP17L17, USP17L18, USP17L19, USP17L2, USP17L20, USP17L21, USP17L22, USP17L3,
USP17L4, USP17L5, USP17L7, USP17L8, USP18, USP19, USP2, USP20, USP21, USP22, USP24, USP25, USP26, USP27X, USP28, USP29, USP3, USP30, USP31, USP32, USP33, USP34, USP35, USP36, USP37,
USP38, USP39, USP4, USP40, USP42, USP43, USP44, USP45, USP46, USP47, USP48, USP49, USP5, USP50, USP51, USP53, USP54, USP6, USP7, USP8, USP9X, USP9Y, VCP, VPS28, VPS37A,
VPS4A, VPS4B, WFS1, WNT1, WWP1, WWP2, WWTR1, XBP1, YOD1, ZNRF1, ZNRF3, ZSWIM9

Gene set: ubiquitin-dependent protein catabolic process
The chemical reactions and pathways resulting in the breakdown of a protein or peptide by hydrolysis of its peptide bonds, initiated by the covalent attachment of a ubiquitin group, or multiple ubiquitin groups, to the protein. (Gene Ontology, GO_0006511)
Link: http://amigo.geneontology.org/amigo/term/GO:0006511
